GO term: phosphatidylserine lysophospholipase A1 activity
Species: Rattus norvegicus
Database: Gene Ontology annotations
Description: Catalysis of the reaction: a 1-acyl-sn-glycero-3-phospho-L-serine + H2O = sn-glycero-3-phospho-L-serine + a fatty acid + H+.
Identifier: GO:0120560
Synonyms: phosphatidylserine lysophospholipase A1-type activity
Parent terms: is a lysophospholipase A1 activity
Aspect: molecular function
Evidence codes: EXP inferred from experiment; IBA biological aspect of ancestor; IEA electronic annotation; ISO sequence orthology; ISS sequence or structural similarity

Genes annotated directly (6):
- Abhd12 (abhydrolase domain containing 12, lysophospholipase): enables, ISS; IBA; IEA; ISO
- Abhd12b (abhydrolase domain containing 12B): enables, IBA
- Lipc (lipase C, hepatic type): enables, IEA
- Lypla2 (lysophospholipase 2): enables, IEA
- Pla1a (phospholipase A1 member A): enables, EXP PMID:8999922; IEA; ISO
- Pnpla7 (patatin like domain 7, lysophospholipase): enables, IEA
